Organism: Xenopus tropicalis
Source: Gene Ontology annotations
Aspect: biological process
Evidence codes: IBA biological aspect of ancestor

Genes annotated directly (1):
- elapor1 (endosome-lysosome associated apoptosis and autophagy regulator 1): involved in, IBA

Further genes annotated to more specific terms (4):
atg2a, snx30, rab3gap1, snx4

GO term: positive regulation of vacuole organization
Any process that activates or increases the frequency, rate or extent of a process involved in the formation, arrangement of constituent parts, or disassembly of a vacuole.
Identifier: GO:0044090
Synonyms: positive regulation of vacuole organisation
Parent terms: is a positive regulation of organelle organization; is a regulation of vacuole organization
Regulates: positively regulates vacuole organization
Child terms with annotated genes: positive regulation of autophagosome assembly (4)
